Organism: Drosophila melanogaster
Source: Gene Ontology annotations
Aspect: cellular component
Evidence codes: IDA direct assay

Genes annotated directly (5):
- Ank2 (Ankyrin 2): located in, IDA PMID:18439406
- CG8176 (uncharacterized protein): is active in, IDA PMID:39332416
- Fas2 (Fasciclin 2): located in, IDA PMID:18439405
- LanA (Laminin A): located in, IDA PMID:23054837
- Lrp4 (LDL receptor related protein 4): located in, IDA PMID:28606304; IDA PMID:38738619

GO term: presynaptic periactive zone
A region that surrounds the active zone of the presynaptic plasma membrane, and is specialized for the control of synaptic development.
Identifier: GO:0036062
Synonyms: periactive zone; pre-synaptic periactive zone
Parent terms: is a synaptic membrane; part of presynaptic membrane
